INTU
Homo sapiens, miEAA, miRTarBase mature

microRNAs (86):
hsa-miR-3199, hsa-miR-4514, hsa-miR-6814-5p, hsa-miR-4752, hsa-miR-186-5p, hsa-miR-1243, hsa-miR-4289, hsa-miR-6715b-5p, hsa-miR-186-3p, hsa-miR-590-3p, hsa-miR-4499, hsa-miR-8052, hsa-miR-7-5p, hsa-miR-548x-3p, hsa-miR-4272, hsa-miR-4775, hsa-miR-3942-5p, hsa-miR-6835-3p, hsa-miR-6499-3p, hsa-miR-329-3p, hsa-miR-6077, hsa-miR-7151-3p, hsa-miR-5584-5p, hsa-miR-5697, hsa-miR-3190-3p,
hsa-miR-8062, hsa-miR-4789-3p, hsa-miR-548aq-3p, hsa-miR-3613-3p, hsa-miR-3133, hsa-miR-4789-5p, hsa-miR-31-5p, hsa-miR-4519, hsa-miR-548am-3p, hsa-miR-4311, hsa-miR-4536-5p, hsa-miR-466, hsa-miR-4282, hsa-miR-562, hsa-miR-4668-5p, hsa-miR-362-3p, hsa-miR-5186, hsa-miR-150-5p, hsa-miR-548ae-3p, hsa-miR-5580-3p, hsa-miR-4692, hsa-miR-7159-5p, hsa-miR-505-3p, hsa-miR-3941, hsa-miR-520g-3p,
hsa-miR-548b-3p, hsa-miR-501-5p, hsa-miR-503-3p, hsa-miR-365a-5p, hsa-miR-365b-5p, hsa-miR-95-5p, hsa-miR-548n, hsa-miR-5011-5p, hsa-miR-1261, hsa-miR-6807-5p, hsa-miR-548aj-3p, hsa-miR-421, hsa-miR-6504-3p, hsa-miR-411-5p, hsa-miR-6833-5p, hsa-miR-4422, hsa-miR-520h, hsa-miR-4643, hsa-miR-4773, hsa-miR-548ah-3p, hsa-miR-6873-5p, hsa-miR-190a-3p, hsa-miR-676-5p, hsa-miR-4703-5p, hsa-miR-4269,
hsa-miR-1253, hsa-miR-8485, hsa-miR-4438, hsa-miR-150-3p, hsa-miR-4302, hsa-miR-4463, hsa-miR-6516-3p, hsa-miR-4742-5p, hsa-miR-603, hsa-miR-151a-3p, hsa-miR-548j-3p
